Organism: Homo sapiens
Source: DGIdb

Targets (6):
- NPC1 (NPC intracellular cholesterol transporter 1): DTC
- ATAD5 (ATPase family AAA domain containing 5): DTC
- SMN2 (survival of motor neuron 2, centromeric): DTC
- RAB9A (RAB9A, member RAS oncogene family): DTC
- TP53 (tumor protein p53): DTC
- SMN1 (survival of motor neuron 1, telomeric): DTC

Compound: CID 1225609
